# cherubism 1

Organism: Homo sapiens
Source: DISEASES (Jensen lab), knowledge channel; confidence from 1 to 5

A cherubism that has material basis in heterozygous mutation in the SH3BP2 gene on chromosome 4p16.3.

Genes annotated directly (1):
- SH3BP2 (SH3 domain binding protein 2): confidence 5, MedlinePlus

Identifier: DOID:1856
Synonyms: CRBM; SH3BP2-RELATED DISORDER
Parent terms: is a autosomal dominant disease; is a cherubism
